Set: HS742T
Species: Homo sapiens
Database: Harmonizome dataset CCLE Cell Line Gene Expression Profiles
Description: disease: scirrhous adenocarcinoma (Cell Line Ontology, CLO_0004093)
Set type: cell line
Association: gene-cell line associations by differential expression of gene across cell lines
Measurement: gene expression by microarray

High expression (325):
HAPLN1, YIPF5, SH3PXD2A, FGF2, FAP, MYH1, SGCD, ANGPTL1, P4HA3, POSTN, ISLR, IGIP, OST4, CPXM2, ITGBL1, P4HA1, PGM3, CREB3, NPR3, GLRX, SULF1, PDC, TWIST2, MYH2, SFRP4,
TMEM200A, COG6, ANGPT1, PXDC1, TMEM263, PDCD1LG2, LOC100130452, AZGP1P1, COPZ2, CERCAM, LRP1, PPP1R3C, NDEL1, OSTC, ASPN, HAPLN3, METTL22, PLAC9, UGGT2, NPHS2, TRAK2, NIPSNAP3A, PLK3, LINC00102, HSPB6,
INHBA, SETD7, PTGS2, TMEM47, LINC00545, FGF7, BDNF, TECRL, PLXNA3, ANO10, TNFSF4, KDELR3, COX7A1, NAALADL1, COL12A1, LRRC17, ZCWPW2, TP53I3, COL3A1, ADAMTSL1, SCRG1, TRPC5, KRT34, CTIF, NEK7,
MFAP5, VWA8, PAMR1, RABAC1, KRT33B, RUSC2, P4HA2, PAPPA2, KRTAP4-12, FIBIN, LOX, PDE11A, PIP5K1C, CALCOCO1, IFT20, SCN9A, SIPA1L1, ARLN, COL1A2, P2RY14, DACT1, PSG4, RAB23, PODNL1, STAM2,
SHC3, TNFRSF10D, ZNF25, TNS1, SAMTOR, SH3GL1P2, MASP1, NOX4, SPATA9, CNTN3, HTR7P1, STX12, BST1, MIR31HG, PCDH10, PLN, FANK1, KRTAP1-1, FSTL3, LOC100505878, FRMD7, SERINC1, KCTD16, CLIC4, PP12613,
SGTB, RCN3, CD151, TIMP3, ANTXR2, ATOSB, VKORC1, PLD5, SERPING1, LACC1, FLRT2, USO1, DTWD1, FN1, MRAS, PSG5, TPM2, DRP2, LOC100507165, SERAC1, PID1, ADAMTS6, MYDGF, BNIP3L, COL5A1,
DPH3, HEG1, DORIP1, RECK, DCLK2, NRBF2, TXNDC15, APOBEC3F, FGL2, IL33, SELENOM, SYNE1, MCFD2, MSRB2, SLC35B3, BBOF1, TBC1D8B, MFGE8, LINC02915, GABARAPL1, ERVW-1, PLXDC2, AZI2, VEPH1, ASB1,
CKAP4, DIRC1, IGFBP5, XG, EVA1B, SEC23A, LMOD3, DNAJB4, RNF41, SYNPO2, EFEMP2, GALNT10, ANGPTL4, HOXC8, FBLN5, MXRA7, MEDAG, RPS27L, TAGLN, FBN1, GALNT15, MFAP2, VPS37A, SPARC, CA5A,
IL11, NNMT, SERF2, HTRA4, KIAA1755, LOC100505718, MEG3, CCL7, LECT2, SLC9A7, GREM1, LOC100499489, SYNPO2L, WSB2, PARVA, CCDC80, LOC100505685, GAS6, BBS7, ARF4, RCAN1, PHETA2, RARS2, TNFRSF11B, DAD1,
RPS6KA6, TCP11L1, TNFAIP6, TMED3, LOXL2, HSPB7, DDR2, TIMP1, PLOD2, GTF2H5, EPG5, TMEM167A, KCTD10, C11orf24, CHIC2, DAB2, COQ10B, SCN8A, ELMOD2, CH25H, TRIM23, SEC22B, HAS2, B4GALT7, KIAA1191,
C8orf48, BNIP3, PPIC, GPX8, GRIA3, LOC100506731, ZNF175, FAM229B, DDAH1, AVEN, KCNE1, LTBP2, PP12719, TMEM59, COL1A1, RTL8C, LMBR1L, OSBPL8, LRRC2, COL5A2, KRTAP2-2, CLN5, SCGB1D1, SPRYD3, MAGI2-AS3,
MIR22HG, ATP6V1D, CAMTA2, SNORD114-3, GPAM, YPEL5, HAND2-AS1, TMEM167B, GOLGA5, KCNC4, FER, CCIN, LAMA2, GRIK2, ERLEC1, CDKN2B, ANKRD37, CNTNAP1, B4GALT4, GPR176, CDH11, UBE2F, PRSS54, ADAM33, LARP6,
RDH10, UBXN6, LINC00597, LINC00347, MN1, BDKRB1, CERS5, ARPC5, THBS1, FNDC1, C1orf122, RRAS, PTGIR, KATNAL1, GYS1, FKBP7, ZNF563, SERPINE1, C9, P3H1, SEC62, WNK4, PKD1, B4GALT2, ANP32D

Low expression (724):
NUSAP1, PRR11, KIF4A, OIP5, CDCA8, GTSE1, TEDC1, FANCI, BRCA1, CCNB2, TACC3, TIMELESS, MCM2, NRM, WEE1, KIF20A, KRI1, PRC1, CENPF, KIF15, CCNF, ZNF574, EXO1, SETD1A, PTTG3P,
NCAPD2, RACGAP1, CDC20, MCM7, KIF14, BIRC5, TOP2A, CENPH, ILF3, MCM4, SPAG5, LOC100507537, NCAPG2, HNRNPM, AURKB, NUF2, CDC45, GUSB, BRME1, POLD1, CDT1, TAF4, GINS1, SLC5A6, MTHFD1,
CTCF, KIFC1, POC1A, PCLAF, E2F8, NOP56, POLE, SLC8A2, NDC80, CENPA, AKAP1, FOXM1, CHAF1A, CEP72, KIF20B, CENPM, KIF2C, TTK, TPX2, SACK1D, CDKN3, CEP152, DDX11, BUB1B, CDCA3,
MCM5, MKI67, TMPO, PRIM1, POLQ, TARS2, HSPA6, DDX39A, FRMD8P1, NCAPG, HAUS8, CDK1, KIF11, POLA2, TRAF2, NUP62, CDC25C, FEN1, CHTF18, HIRIP3, ESCO2, DSN1, FANCD2, CENPU, HNRNPR,
MYO19, POLA1, SMC4, DTL, ESPL1, EZH2, HMMR, MCM3, LMNB1, BUB1, PARP1, STRBP, TROAP, HELLS, NR2C2AP, TRIP13, SUV39H1, CCNB1, RNASEH2A, CDC6, GPSM2, MGME1, NCAPH, ZWINT, FBXO5,
RBMX, HDGF, BLM, PTBP1, TOE1, DEPDC1B, CDCA5, AURKA, MCM10, CEP55, PASK, CDCA4, KPNA2, TOP3A, RFC4, SKA3, ZNF367, ASPM, HMGB2, CDC25B, RRM2, MRPS18B, RFWD3, DNMT1, DLGAP5,
LIG1, PAQR4, ORC6, MIS18A, SNRPA, WDR74, FANCG, ADNP, TTF2, CHAF1B, ABCB7, RBM15, LBR, NCAPD3, GEMIN5, MND1, TYMS, SON, BARD1, STIL, RAD51AP1, LOC100630918, PLK4, TOPBP1, SMC1A,
PTGES3, SLC25A5, THAP11, LOC148696, RFC2, NASP, KHDRBS1, SPACA7, SSRP1, SPC25, NEK2, HNRNPD, KLHDC4, MELK, CKAP2, PTTG1, CIT, CDC7, RBBP4, NUP205, RBBP6, TTI1, RFC3, NUP160, TK1,
SFPQ, ATAD2, RFC5, EIF4A3, CLUH, H2AX, URB2, MTFR2, CDC25A, FBL, DDX55, KHSRP, EHMT1, POLR1B, CCNE2, ARL6IP1, DBF4, RRP1B, OR7C2, HNRNPK, MTBP, NELFCD, DKC1, PDCD2L, DNA2,
GMNN, FIRRM, NUP107, MCM8, NEMP1, USP1, RAD54B, GINS2, POLE2, ASF1B, DDX27, ENTREP2, PLAGL2, BORA, LAS1L, CKS2, NOC4L, NDC1, HJURP, RAD54L, CSTF1, MAD2L1, VRK1, LOC100288637, DCAF1,
SF3A1, DHODH, PLK1, LOC100506271, PCNA, DAZAP1, TPRN, PELP1, CHKA, SNRNP200, ABHD3, IL23A, MYLK4, PHF21B, KIF22, KIRREL3-AS3, NWD2, TMEM97, DDIAS, EXOSC2, LINC02878, HASPIN, ATAD5, ZSCAN25, TEDC2,
POLD3, LOC100130502, NOP58, UBE2T, ELOA2, RAE1, TAF8, CEP85, SUPT16H, SMYD4, FLJ37201, NEIL3, SRSF2, MYLIP, TUBGCP4, GPD1, CFAP161, GCNT7, CCNA2, KNTC1, TCF20, SARS2, FANCC, CCDC88B, FAM217B,
ORC1, LSM2, WDR76, SRRM1, LIN9, MASTL, PFAS, SAC3D1, CTRL, PIK3R4, DEPDC1, TMEM209, EWSR1, PIM3, MYBL2, CDCA7, RAD51, DDX46, NSMCE4A, KIF23, PRKDC, BTBD8, TREH, RRS1, NUP35,
PRRC2C, SART3, SHMT1, C19orf48P, NUP155, FAM30A, H2AZ1, CENPE, SF3B2, ZNF628, AUNIP, TRIM24, RECQL4, TCOF1, EFTUD2, LEFTY1, SYNE2, TSSK1B, ZNF107, NKRF, METTL13, RPRD2, AIFM1, EDDM3B, NSD2,
BEND3, SF1, TBC1D31, MRPS30, PATZ1, UBD, SAFB2, FANCL, CLN6, CKAP2L, RASL12, MACROH2A1, KNSTRN, SENP3, NT5C3A, BUD13, NAT10, NUP50, MCM6, NUP93, C6orf136, LOC100506851, CHD4, RBM12B, CEP131,
ZC3H4, RSBN1L, RCL1, RUVBL1, ZNF444, SCN2B, KNL1, TMEM201, LRPPRC, DDX23, PYGO2, SLC29A1, TMEM51-AS1, COX5A, MRPL9, NELFA, FOXRED1, ACTR5, GPATCH1, GINS4, AHCY, ALPG, MEPCE, RUVBL2, SAPCD2,
DHX9, TCERG1, IMMT, DDX51, GINS3, TEX13B, GTF3C2, PAXIP1, MRTFB, SF3B3, MGAT5B, NUP85, PRPF19, RPH3A, CKAP5, TRIM28, NUCLEOLIN, PAGR1, ICMT-DT, AHCTF1, PP14571, RMI2, U2AF1, LOC100631378, TMEM79,
CPSF6, PPT1, MDC1, ANLN, NONO, LOC100507419, H3C1, HAUS4, DCLRE1B, UBE2C, ASMT, MPZ, CHTOP, NUP214, PSRC1, E2F1, IWS1, GLE1, PBK, ITGAX, CDK2, ZNF786, GTF3C5, DTYMK, DARS2,
SNRPB, THRAP3, PAFAH1B3, MSH2, SIN3A, HTATSF1, NRXN2, OLA1, SGO2, SPEN-AS1, SLC68A1, CNBP, TRA2B, SRSF1, CDK5RAP1, TTLL12, UNG, CCDC158, DUS2, TONSL, HID1, ANP32A, ZBTB9, SLC37A4, RIMS3,
CD40LG, USP39, FOXRED2, WBP11, MTRFR, DVL2, LOC100294362, STAMBP, EBP, H4C13, FLVCR1, RHPN1-AS1, SUV39H2, ATG2A, FIGNL1, MUTYH, KLRG1, WDR5, ANKHD1, RBM12, ZSWIM1, ILF2, RAD21, NUP153, SKA1,
ATIC, FASTKD4, ILDR2, SGO1, RPA3, NOTUM, PARP2, LOC146513, TAF5, UTP18, ARHGAP11A, PRLH, TCF19, RPTN, HNRNPA1, TRAIP, BRCA2, SAFB, GTF2A1, PHACTR4, TIPE1, RSRC1, MTMR4, PWP2, IPO9,
CDCA2, MMAB, ACTMAP, H4C3, HNRNPAB, SGF29, NHERF1, CCDC150, CENPW, RMI1, YPEL4, PEG3, HNRNPU, MED1, TOP1, VPS72, ECT2, NAPRT, LOC400940, HAUS5, FRK, MRPL49, EIF2B5, ZNF768, SUZ12,
REPIN1, DBF4B, NDUFV1, ANKMY1, CCL4, IP6K3, CIP2A, GPATCH3, HADH, OR2L1P, EHMT2, MRM2, EPHA10, H3-3B, HSD17B8, DHX15, THOC6, NOLC1, SRRT, YEATS4, PIGC, EML4, LOC81691, SFMBT1, UPF3B,
CENPK, L2HGDH, CRTAC1, MCM3AP-AS1, PPAT, ARRB2, COQ8A, DSCC1, ZNF664, SFXN2, SLC10A4, DHX8, DYNC2I2, INTS7, PPIH, PSMC3IP, CCHCR1, IGF2BP2-AS1, TPPP, FDPS, RBM14, FIMP1, CCDC77, NTHL1, RITA1,
SNRPF, SDHD, ZWILCH, SET, CENPO, TNFSF8, ABCG5, MRPL38, SNHG1, GEMIN4, MYH6, TDP1, SAP130, SMC2, GHSR, METTL16, SCAF8, LINC00528, DKFZP586I1420, WDHD1, MRPS2, RPA1, ARSF, PHF19, ASXL2,
VENTX, DUS4L, RFX5, COIL, RNPS1, TAF9B, DRC7, DCLRE1A, TUBA4B, TMCO6, LMNB2, CYC1, EXOSC5, UBN1, GARNL3, CNOT1, AKAP8, WRAP53, TOP1MT, PHIP, RBM27, FAAP24, RLN1, ORC2, PALB2,
GRIK1-AS2, TIGD1, PSMG3, AFG3L1P, DUS3L, INSM2, FAM161A, PPP1CC, LOC644656, SHCBP1, CCT4, RBM10, SLC25A19, ZFP41, DDX56, SMC3, RPS6KA1, AATF, NEDD4L, RTN4IP1, HNRNPF, PRMT3, PRPF4, TTC16, TUFM,
NCOA6, TUBD1, PKN3, TIPIN, MOCS3, KAT8, CNOT10, SF3A2, SLC25A40, GPATCH4, PIGW, MKS1, ADISSP, UBAP2, DONSON, BRD8, H4C1, LINC00479, CEP78, ERCC6L, KIF18A, PON3, ZBTB7C, ACYP1, COA7,
IGF2-AS, PPP4R3A, RBM22, STOX1, YJU2, RRP1, SOHLH1, POLD2, POM121L2, FANCE, DBR1, HMGB3, PSCA, POLG2, CPSF4, ANP32E, GLRA2, TRUB2, DOLPP1, DEK, SASS6, TRAP1, KPTN, DIAPH1
